microRNA set: positive regulation of membrane depolarization during cardiac muscle cell action potential (GO:1900827)
Species: Homo sapiens
Database: miEAA, GO Annotations indirect mature

microRNAs (8):
- hsa-miR-8088
- hsa-miR-503-5p
- hsa-miR-34a-5p
- hsa-miR-603
- hsa-miR-216b-3p
- hsa-miR-598-5p
- hsa-miR-218-5p
- hsa-miR-8485
